Organism: Rattus norvegicus
Source: Rat Genome Database disease ontology annotations
Evidence codes: ISO sequence orthology

Genes annotated directly (1):
- Bmp4 (bone morphogenetic protein 4): ISO from ClinVar PMID:25741868

Disease: Kapur-Toriello Syndrome
Identifier: DOID:9001517
Synonyms: Cleft lip palate, facial, eye, heart and intestinal anomalies; Long columella with cleft lip-palate and eye, heart, and intestinal anomalies
Parent terms: is a intellectual disability; is a syndrome; is a cleft palate; is a Multiple Abnormalities; is a Eye Abnormalities; is a Craniofacial Abnormalities; is a cleft lip
